MP_ABNORMAL_LIPOPROTEIN_LIPASE_ACTIVITY
Mus musculus, MSigDB 2026.2.Mm, Mammalian Phenotype Ontology

anomaly in the ability to catalyze the reaction: triacylglycerol + H2O = diacylglycerol + a carboxylate

Exact source: MP:0011577

Members (8):
- Angptl4 (angiopoietin-like 4)
- Gm15441 (predicted gene 15441)
- Lmf1 (lipase maturation factor 1)
- Abhd12 (abhydrolase domain containing 12)
- Angptl3 (angiopoietin-like 3)
- Lpin1 (lipin 1)
- Cebpb (CCAAT/enhancer binding protein beta)
- Angptl8 (angiopoietin-like 8)
